# hyperinsulinism

Organism: Caenorhabditis elegans
Source: Alliance of Genome Resources disease annotations
Evidence codes: IEA electronic annotation

A syndrome with excessively high INSULIN levels in the BLOOD. It may cause HYPOGLYCEMIA. Etiology of hyperinsulinism varies, including hypersecretion of a beta cell tumor (INSULINOMA); autoantibodies against insulin (INSULIN ANTIBODIES); defective insulin receptor (INSULIN RESISTANCE); or overuse of exogenous insulin or HYPOGLYCEMIC AGENTS.

Associated genes (180):
- aagr-2: marker via orthology, IEA based on Si (Rno)
- aak-1: implicated via orthology, IEA based on Prkaa1 (Rno); IEA based on PRKAA2 (Hsa)
- aak-2 (5'-AMP-activated protein kinase catalytic subunit alpha-2): implicated via orthology, IEA based on Prkaa1 (Rno); IEA based on PRKAA2 (Hsa)
- aap-1: implicated via orthology, IEA based on PIK3R1 (Hsa), Pik3r1 (Rno)
- ace-1: marker via orthology, IEA based on BCHE (Hsa)
- ace-2: marker via orthology, IEA based on BCHE (Hsa)
- acl-6: marker via orthology, IEA based on Gpam (Rno)
- aco-1: marker via orthology, IEA based on Ireb2 (Rno)
- acs-13: marker via orthology, IEA based on ACSL1 (Hsa)
- acs-20: marker via orthology, IEA based on SLC27A4 (Hsa), Slc27a1 (Rno) | implicated via orthology, IEA based on Slc27a1 (Rno)
- acs-22: marker via orthology, IEA based on SLC27A4 (Hsa), Slc27a1 (Rno) | implicated via orthology, IEA based on Slc27a1 (Rno)
- ador-1: implicated via orthology, IEA based on ADORA1 (Hsa), Adora1 (Rno)
- akt-1: implicated via orthology, IEA based on AKT2 (Hsa)
- akt-2: implicated via orthology, IEA based on AKT2 (Hsa)
- alh-1: marker via orthology, IEA based on Aldh2 (Rno)
- alh-2: marker via orthology, IEA based on Aldh2 (Rno)
- aptf-1: implicated via orthology, IEA based on TFAP2B (Hsa)
- argn-1: marker via orthology, IEA based on Arg1 (Rno)
- atm-1 (Serine/threonine-protein kinase ATM): marker via orthology, IEA based on Atm (Rno) | implicated via orthology, IEA based on ATM (Hsa)
- B0272.3: implicated via orthology, IEA based on HADH (Hsa)
- bas-1: marker via orthology, IEA based on DDC (Hsa)
- basl-1 (Aromatic-L-amino-acid decarboxylase): marker via orthology, IEA based on DDC (Hsa)
- C27A7.3: implicated via orthology, IEA based on ENPP1 (Hsa)
- C35A11.4: marker via orthology, IEA based on SLC2A3 (Hsa)
- ced-3: marker via orthology, IEA based on Casp3 (Rno), Casp8 (Rno)
- cki-2: implicated via orthology, IEA based on CDKN1C (Hsa)
- clpr-1: implicated via orthology, IEA based on CAPN10 (Hsa)
- clpr-3 (Calpain catalytic domain-containing protein): implicated via orthology, IEA based on CAPN10 (Hsa)
- clpr-4: implicated via orthology, IEA based on CAPN10 (Hsa)
- coq-2: marker via orthology, IEA based on Coq2 (Rno)
- cpi-1: marker via orthology, IEA based on CST3 (Hsa)
- cpi-2: marker via orthology, IEA based on CST3 (Hsa)
- csp-3: marker via orthology, IEA based on Casp8 (Rno)
- ctl-1: implicated via orthology, IEA based on CAT (Hsa)
- ctl-2: implicated via orthology, IEA based on CAT (Hsa)
- ctl-3: implicated via orthology, IEA based on CAT (Hsa)
- cyp-23A1: implicated via orthology, IEA based on CYP2R1 (Hsa)
- cyp-33A1: implicated via orthology, IEA based on CYP2R1 (Hsa)
- cyp-33B1: implicated via orthology, IEA based on CYP2R1 (Hsa)
- cyp-33C1: implicated via orthology, IEA based on CYP2R1 (Hsa)
- cyp-33C11: implicated via orthology, IEA based on CYP2R1 (Hsa)
- cyp-33C12: implicated via orthology, IEA based on CYP2R1 (Hsa)
- cyp-33C2: implicated via orthology, IEA based on CYP2R1 (Hsa)
- cyp-33C3: implicated via orthology, IEA based on CYP2R1 (Hsa)
- cyp-33C4: implicated via orthology, IEA based on CYP2R1 (Hsa)
- cyp-33C5: implicated via orthology, IEA based on CYP2R1 (Hsa)
- cyp-33C6: implicated via orthology, IEA based on CYP2R1 (Hsa)
- cyp-33C7: implicated via orthology, IEA based on CYP2R1 (Hsa)
- cyp-33C8: implicated via orthology, IEA based on CYP2R1 (Hsa)
- cyp-33C9: implicated via orthology, IEA based on CYP2R1 (Hsa)
- cyp-33D1: implicated via orthology, IEA based on CYP2R1 (Hsa)
- cyp-33D3: implicated via orthology, IEA based on CYP2R1 (Hsa)
- cyp-33E1: implicated via orthology, IEA based on CYP2R1 (Hsa)
- cyp-33E2: implicated via orthology, IEA based on CYP2R1 (Hsa)
- cyp-34A1: implicated via orthology, IEA based on CYP2R1 (Hsa)
- cyp-34A10 (CYtochrome P450 family): implicated via orthology, IEA based on CYP2R1 (Hsa)
- cyp-34A2: implicated via orthology, IEA based on CYP2R1 (Hsa)
- cyp-34A5: implicated via orthology, IEA based on CYP2R1 (Hsa)
- cyp-34A6: implicated via orthology, IEA based on CYP2R1 (Hsa)
- cyp-34A7: implicated via orthology, IEA based on CYP2R1 (Hsa)
- cyp-34A8: implicated via orthology, IEA based on CYP2R1 (Hsa)
- cyp-34A9: implicated via orthology, IEA based on CYP2R1 (Hsa)
- cyp-35A1: implicated via orthology, IEA based on CYP2R1 (Hsa)
- cyp-35A2: implicated via orthology, IEA based on CYP2R1 (Hsa)
- cyp-35A3: implicated via orthology, IEA based on CYP2R1 (Hsa)
- cyp-35A4: implicated via orthology, IEA based on CYP2R1 (Hsa)
- cyp-35A5: implicated via orthology, IEA based on CYP2R1 (Hsa)
- cyp-35B1: implicated via orthology, IEA based on CYP2R1 (Hsa)
- cyp-35B2: implicated via orthology, IEA based on CYP2R1 (Hsa)
- cyp-35B3: implicated via orthology, IEA based on CYP2R1 (Hsa)
- cyp-35C1 (CYtochrome P450 family): implicated via orthology, IEA based on CYP2R1 (Hsa)
- cyp-35D1: implicated via orthology, IEA based on CYP2R1 (Hsa)
- cyp-36A1: implicated via orthology, IEA based on CYP2R1 (Hsa)
- dach-1: implicated via orthology, IEA based on CYP2R1 (Hsa)
- daf-16: marker via orthology, IEA based on Foxo1 (Rno)
- daf-18: implicated via orthology, IEA based on Pten (Rno) | marker via orthology, IEA based on PTEN (Hsa), Pten (Rno)
- daf-2: marker via orthology, IEA based on Insr (Rno)
- dgtr-1: marker via orthology, IEA based on Dgat2 (Rno)
- dkf-2: implicated via orthology, IEA based on PRKD1 (Hsa)
- dop-1 (Dopamine receptor 1): marker via orthology, IEA based on Drd1 (Rno)
- dsc-4: implicated via orthology, IEA based on MTTP (Hsa)
- eat-6: implicated via orthology, IEA based on ATP1A2 (Hsa)
- enpp-1: implicated via orthology, IEA based on ENPP1 (Hsa)
- F02D8.4: marker via orthology, IEA based on CPB2 (Hsa)
- F13B12.2: marker via orthology, IEA based on SLC2A3 (Hsa)
- F32H2.6: marker via orthology, IEA based on Fasn (Rno)
- F53H8.3: marker via orthology, IEA based on SLC2A3 (Hsa)
- F54C8.1: implicated via orthology, IEA based on HADH (Hsa)
- fasn-1: marker via orthology, IEA based on Fasn (Rno)
- fat-5: marker via orthology, IEA based on Scd (Rno)
- fat-6: marker via orthology, IEA based on Scd (Rno)
- fat-7: marker via orthology, IEA based on Scd (Rno)
- fdgt-1: marker via orthology, IEA based on SLC2A3 (Hsa), SLC2A4 (Hsa)
- fis-1: marker via orthology, IEA based on Fis1 (Rno)
- fis-2: marker via orthology, IEA based on Fis1 (Rno)
- frh-1: implicated via orthology, IEA based on FXN (Hsa)
- fzo-1: marker via orthology, IEA based on Mfn2 (Rno)
- gdh-1: implicated via orthology, IEA based on GLUD1 (Hsa)
- gfat-1: implicated via orthology, IEA based on GFPT1 (Hsa) | marker via orthology, IEA based on Gfpt1 (Rno)
- gfat-2: implicated via orthology, IEA based on GFPT1 (Hsa) | marker via orthology, IEA based on Gfpt1 (Rno)
- gpb-1: implicated via orthology, IEA based on GNB3 (Hsa)
- gpx-3: marker via orthology, IEA based on Gpx3 (Rno)
- gpx-4: marker via orthology, IEA based on Gpx3 (Rno)
- gpx-5: marker via orthology, IEA based on Gpx3 (Rno)
- gspd-1: marker via orthology, IEA based on G6pd (Rno)
- gsy-1: implicated via orthology, IEA based on GYS1 (Hsa)
- hsp-60: marker via orthology, IEA based on Hspd1 (Rno)
- hxk-1: implicated via orthology, IEA based on GCK (Hsa) | marker via orthology, IEA based on Gck (Rno)
- hxk-3: marker via orthology, IEA based on Gck (Rno) | implicated via orthology, IEA based on GCK (Hsa)
- irk-2: implicated via orthology, IEA based on KCNJ11 (Hsa)
- irk-3: implicated via orthology, IEA based on KCNJ11 (Hsa)
- K07B1.4 (Acyltransferase): marker via orthology, IEA based on Dgat2 (Rno)
- K08B4.7 (Cystatin): marker via orthology, IEA based on CST3 (Hsa)
- K08F9.1: marker via orthology, IEA based on SLC2A3 (Hsa)
- lbp-5: marker via orthology, IEA based on Fabp4 (Rno)
- lbp-6: marker via orthology, IEA based on Fabp4 (Rno)
- lbp-7: marker via orthology, IEA based on Fabp4 (Rno)
- lbp-8: marker via orthology, IEA based on Fabp4 (Rno)
- lbp-9 (Cytosolic fatty-acid binding proteins domain-containing protein;Fatty acid-binding protein homolog 9): marker via orthology, IEA based on Fabp4 (Rno)
- lpin-1: marker via orthology, IEA based on LPIN1 (Hsa)
- mec-6: implicated via orthology, IEA based on PON1 (Hsa)
- mif-1: marker via orthology, IEA based on MIF (Hsa)
- mlcd-1: marker via orthology, IEA based on Mlycd (Rno)
- mml-1: marker via orthology, IEA based on Mlxipl (Rno)
- mpk-1: implicated via orthology, IEA based on Mapk3 (Rno)
- mtm-5: implicated via orthology, IEA based on Sbf1 (Rno)
- nhr-35: implicated via orthology, IEA based on HNF4A (Hsa)
- nhr-49: implicated via orthology, IEA based on HNF4A (Hsa)
- nhr-64: implicated via orthology, IEA based on HNF4A (Hsa)
- nhr-69: implicated via orthology, IEA based on HNF4A (Hsa)
- npr-8: implicated via orthology, IEA based on Npy5r (Rno)
- paqr-1: implicated via orthology, IEA based on ADIPOR1 (Hsa) | marker via orthology, IEA based on Adipor1 (Rno), Adipor2 (Rno)
- paqr-2: marker via orthology, IEA based on Adipor1 (Rno), Adipor2 (Rno) | implicated via orthology, IEA based on ADIPOR1 (Hsa)
- par-4: marker via orthology, IEA based on Stk11 (Rno)
- pfkb-1.1: marker via orthology, IEA based on Pfkfb1 (Rno)
- pfkb-1.2: marker via orthology, IEA based on Pfkfb1 (Rno)
- pkc-2: implicated via orthology, IEA based on Prkcb (Rno)
- pkc-3: implicated via orthology, IEA based on PRKCZ (Hsa)
- pod-2: implicated via orthology, IEA based on Acaca (Rno), Acacb (Rno)
- poml-2: implicated via orthology, IEA based on PON1 (Hsa)
- poml-3: implicated via orthology, IEA based on PON1 (Hsa)
- poml-4: implicated via orthology, IEA based on PON1 (Hsa)
- pop-1: implicated via orthology, IEA based on TCF7L2 (Hsa)
- prdx-3: marker via orthology, IEA based on Prdx3 (Rno)
- ptp-3: implicated via orthology, IEA based on PTPRF (Hsa)
- pyk-1: marker via orthology, IEA based on Pklr (Rno)
- R04A9.7: marker via orthology, IEA based on Rps6kb1 (Rno)
- R09B5.11: marker via orthology, IEA based on SLC2A3 (Hsa)
- rom-5: implicated via orthology, IEA based on PARL (Hsa) | marker via orthology, IEA based on Parl (Rno)
- rsks-1: marker via orthology, IEA based on Rps6kb1 (Rno)
- sbp-1: implicated via orthology, IEA based on SREBF1 (Hsa) | marker via orthology, IEA based on Srebf1 (Rno)
- scav-1: implicated via orthology, IEA based on Cd36 (Rno)
- scav-3: implicated via orthology, IEA based on Cd36 (Rno)
- scav-4 (SCAVenger receptor (CD36 family) related): implicated via orthology, IEA based on Cd36 (Rno)
- scav-5: implicated via orthology, IEA based on Cd36 (Rno)
- scav-6: implicated via orthology, IEA based on Cd36 (Rno)
- seip-1: implicated via orthology, IEA based on Bscl2 (Rno)
- ser-1: implicated via orthology, IEA based on HTR2A (Hsa)
- sex-1: implicated via orthology, IEA based on PPARG (Hsa)
- shc-1: marker via orthology, IEA based on SHC1 (Hsa)
- sir-2.1: implicated via orthology, IEA based on Sirt1 (Rno)
- sir-2.2: marker via orthology, IEA based on Sirt4 (Rno)
- sir-2.3 (NAD-dependent protein deacylase sir-2.3): marker via orthology, IEA based on Sirt4 (Rno)
- skn-1: marker via orthology, IEA based on NFE2L2 (Hsa)
- sknr-1: marker via orthology, IEA based on NFE2L2 (Hsa)
- snn-1 (ATP-grasp domain-containing protein): marker via orthology, IEA based on Syn1 (Rno)
- srp-2: implicated via orthology, IEA based on AGT (Hsa), Serpine1 (Rno) | marker via orthology, IEA based on Serpine1 (Rno)
- srp-6: implicated via orthology, IEA based on AGT (Hsa)
- srp-7: implicated via orthology, IEA based on AGT (Hsa)
- srp-8 (Serpin domain-containing protein): implicated via orthology, IEA based on AGT (Hsa) | marker via orthology, IEA based on SERPINA1 (Hsa)
- T06A4.1: marker via orthology, IEA based on CPB2 (Hsa)
- T28F3.5 (acetyl-CoA carboxylase): implicated via orthology, IEA based on Acaca (Rno), Acacb (Rno)
- tdc-1 (Tyrosine decarboxylase): marker via orthology, IEA based on DDC (Hsa)
- tpa-1: marker via orthology, IEA based on Prkcd (Rno), Prkcq (Rno)
- W01C8.5: marker via orthology, IEA based on THBD (Hsa)
- xbp-1: marker via orthology, IEA based on Xbp1 (Rno)
- Y52B11A.4: implicated via orthology, IEA based on RRAD (Hsa)
- Y53G8B.2: marker via orthology, IEA based on Dgat2 (Rno)
- zfp-2 (Zinc finger protein zfp-2): implicated via orthology, IEA based on Zbtb16 (Rno)
- ZK484.7: implicated via orthology, IEA based on PTPN1 (Hsa) | marker via orthology, IEA based on Ptpn1 (Rno)

Further genes annotated to more specific terms (17):
- gcy-1 (Receptor-type guanylate cyclase gcy-1)
- sca-1 (Calcium-transporting ATPase)
- gcy-3 (Guanylate cyclase;Receptor-type guanylate cyclase gcy-3)
- gcy-14 (Receptor-type guanylate cyclase gcy-14)
- gcy-2 (pseudo)
- K09C4.5 (Major facilitator superfamily (MFS) profile domain-containing protein)
- slcf-2 (Major facilitator superfamily (MFS) profile domain-containing protein)
- ced-9 (Apoptosis regulator ced-9)
- F11D5.5 (MFS domain-containing protein)
- K09C4.1 (MFS domain-containing protein;Major facilitator superfamily (MFS) profile domain-containing protein)
- K09C4.4 (Major facilitator superfamily (MFS) profile domain-containing protein)
- mbk-1 (Dual specificity tyrosine-phosphorylation-regulated kinase mbk-1)
- try-3 (Peptidase S1 domain-containing protein)
- F11D5.7 (Major facilitator superfamily (MFS) profile domain-containing protein)
- gcy-22 (Receptor-type guanylate cyclase gcy-22)
- gcy-20 (Receptor-type guanylate cyclase gcy-20)
- ddx-17 (RNA helicase)

Identifier: DOID:2018
Synonyms: Compensatory Hyperinsulinemia; Endogenous Hyperinsulinism; Exogenous Hyperinsulinism; Hyperinsulinemia
Parent terms: is a endocrine pancreas disease; is a syndrome; is a glucose metabolism disease
Child terms with annotated genes: Insulin Resistance (22)
